# writing disorder

Organism: Homo sapiens
Source: Harmonizome dataset DISEASES Text-mining Gene-Disease Association Evidence Scores
Set type: disease
Association: gene-disease associations from automated text-mining of biomedical literature
Measurement: association by text-mining

A learning disability that involves impaired written language ability such as impairments in handwriting, spelling, organization of ideas, and composition. (Human Disease Ontology, DOID_0060047)

Genes (23):
COPS2 PNMA2 DCDC2 MAP4K5 LSR MYBPC1 DEDD CAMP CBS PRNP TES CCL20 MBP MAPT GRN CD6 MAPK14 TBX1 APOH ADAMTS13 LSS F5 ACHE
